Organism: Homo sapiens
Source: GeneSigDB
Tissue: Leukemia
Study organism: Human
Platform: affy_U133A
Source paper: PMID 18410693, TableS141

Genes (68):
TCFL5, CAB39, CD44, CIAO3, INO80, CALN1, FUCA1, TRNP1, PTP4A3, RAG1, MIB1, KCNN1, DRAM1, ARHGAP29, EPN2, TMED6, MYO10, C1QBP, PCLO, WBP1L, TSPYL5, ELK3, DSC2, EPOR, TNFRSF21,
DSC3, PDLIM7, MYOCD, MDK, KASH5, FBN2, ARHGEF4, ZBTB34, VKORC1L1, IDI1, MEF2C, PRKCB, HAP1, NR3C2, ABHD3, H1-0, TUSC3, HMG20A, KNTC1, TERF2, PTPRK, MAPK13, SLC12A2, NRN1, SDC2,
FKBP1A, SH3GLB2, CBFA2T3, LONRF1, TRANK1, AC093668.1, ANO1, VGLL4, PIK3C3, GBA3, TNS1, BIRC7, GNG7, RP11-251M1.1, CPNE2, NOVA1, PIM1, CLIC5

Signature: Leukemia_Kiiveri08_100genes_TEL-AML1Parallel
Table S14 Top 100 chi-square probe sets selected for TEL-AML1 parallel format  
